Organism: Homo sapiens
Source: Harmonizome dataset DrugBank Drug Targets
Set type: drug
Association: protein-drug associations by manual literature curation
Measurement: association by literature curation

Genes (9):
CYC1, UQCR10, UQCR11, UQCRB, UQCRC1, UQCRC2, UQCRFS1, UQCRH, UQCRQ

Set: METHYL (2Z)-3-METHOXY-2-{2-[(E)-2-PHENYLVINYL]PHENYL}ACRYLATE
Link: http://www.drugbank.ca/drugs/DB08330
